LINC01722
Homo sapiens, Enrichr library lncHUB lncRNA Co-Expression

Set type: genes whose expression correlates most with the named gene across public RNA-seq samples
Resource: https://amp.pharm.mssm.edu/lnchub/

Genes (100):
CFAP141, FAM81B, ADGB, MROH9, DNAAF1, CATSPERD, CCDC17, CCDC33, CAPSL, SPA17, RIBC1, CROCC2, ETDA, DRC3, DRC7, ENKUR, ARMC3, DNAI7, SPEF1, SAXO4, DYNLT4, CFAP45, SNTN, NME9, APOBEC4,
LRRC46, DNAI1, PPIL6, ANKRD66, CFAP206, STOML3, ROPN1L, C10orf95, CFAP210, CFAP157, CFAP99, CNGA4, CIMIP6, FOXJ1, C1orf87, WDR38, LRRC23, LRRC71, CCDC78, CFAP184, VWA3A, ETDB, WDR93, TEKT2, RSPH4A,
CDHR4, TUBA4B, TTC21A, DYDC2, CFAP299, DYDC1, KCNRG, TPPP3, CFAP100, CIMIP1, DCDC2B, LRRC43, AKAP14, ZMYND10, C11orf97, CLXN, CIBAR2, CFAP276, DRC1, LDLRAD1, HOATZ, TMEM190, CFAP161, DNAI2, CFAP107,
CIMAP3, CFAP43, CFAP144, DNAAF6, C6orf118, CFAP77, ZBBX, ENO4, CFAP53, ODAD1, CFAP126, GAS2L2, CFAP90, MORN5, LRRC18, ODAD4, LRRC74B, C11orf16, TEKT1, DNAAF3, SPMIP6, PIERCE1, TEKT4, DRC2, RSPH1
